Organism: Homo sapiens
Source: miEAA, NPInter mature

microRNAs (39):
hsa-miR-101-3p hsa-miR-10a-3p hsa-miR-10b-3p hsa-miR-1206 hsa-miR-124-3p hsa-miR-1263 hsa-miR-1283 hsa-miR-139-3p hsa-miR-144-3p hsa-miR-146b-3p hsa-miR-150-3p hsa-miR-202-3p hsa-miR-221-3p hsa-miR-3148 hsa-miR-32-3p hsa-miR-339-3p hsa-miR-371a-3p hsa-miR-4255 hsa-miR-4282 hsa-miR-493-3p hsa-miR-495-3p hsa-miR-520d-3p hsa-miR-522-3p hsa-miR-524-3p hsa-miR-545-3p
hsa-miR-578 hsa-miR-579-3p hsa-miR-590-3p hsa-miR-592 hsa-miR-604 hsa-miR-606 hsa-miR-615-3p hsa-miR-647 hsa-miR-664a-3p hsa-miR-7-1-3p hsa-miR-7-2-3p hsa-miR-802 hsa-miR-888-3p hsa-miR-9-3p

microRNA set: UHRF1
